Methyldopa
Homo sapiens, Enrichr library MAGMA Drugs and Diseases

Set type: genes mapped to variants associated with a trait
Resource: https://github.com/nybell/drugsets/tree/main/DATA/GENESETS

Genes (29):
CYP3A4, DRD2, ADRA2B, POLB, HSD17B10, CYP2D6, BAZ2B, CYP2C9, POLK, APEX1, CYP2C19, RECQL, CASP6, KDM4A, ALDH1A1, COMT, GMNN, CBX1, CYP1A2, FEN1, DDC, MPHOSPH8, RGS4, EHMT2, KDM4E,
POLI, BLM, ADRA2A, ADRA2C
